# GALNT7

Organism: Homo sapiens
Source: miEAA, miRTarBase mature

microRNAs (34):
hsa-miR-124-3p, hsa-miR-125b-2-3p, hsa-miR-154-5p, hsa-miR-16-5p, hsa-miR-17-3p, hsa-miR-214-3p, hsa-miR-219b-3p, hsa-miR-25-3p, hsa-miR-26b-5p, hsa-miR-30a-5p, hsa-miR-32-5p, hsa-miR-34a-5p, hsa-miR-34b-3p, hsa-miR-34c-5p, hsa-miR-363-3p, hsa-miR-367-3p, hsa-miR-374a-5p, hsa-miR-374b-5p, hsa-miR-378a-3p, hsa-miR-3973, hsa-miR-4282, hsa-miR-4666a-5p, hsa-miR-4731-3p, hsa-miR-4801, hsa-miR-548av-5p,
hsa-miR-548k, hsa-miR-552-5p, hsa-miR-5591-3p, hsa-miR-5700, hsa-miR-660-5p, hsa-miR-8054, hsa-miR-8064, hsa-miR-92a-3p, hsa-miR-92b-3p
